# PMC2531187-1755-8794-1-38.nxml--Down-regulated In High Cotinine Subjects

Organism: Homo sapiens
Source: Enrichr library Rummagene signatures
Set type: gene sets mined from supplementary tables of open-access papers
Resource: https://rummagene.com/

Labelled down (29):
PTGDS SPATS2L IKBIP C1GALT1 PLAAT3 PPP1CB ADGRG1 PPP2R2B THEM4 TSPOAP1 SULF2 MAF KLRK1 GNG2 RGL1 HS6ST1 KLRC4-KLRK1 BRD1 SASH1 NHERF1 OSBPL5 PPP1R12B SLC25A20 CTCF PTGDR
YWHAQ C1D CX3CR1 DNAJB6

Study: PMC2531187
